Organism: Homo sapiens
Source: Enrichr library Jensen TISSUES
Set type: genes or proteins expressed in a tissue or cell type
Resource: http://tissues.jensenlab.org/

Genes (11):
- ALB (albumin)
- CEACAM5 (CEA cell adhesion molecule 5)
- CEACAM6 (CEA cell adhesion molecule 6)
- CFTR (CF transmembrane conductance regulator)
- EPHA1 (EPH receptor A1)
- LGALS7 (galectin 7)
- LGALS7B (galectin 7B)
- OXT (oxytocin/neurophysin I prepropeptide)
- POU2F1 (POU class 2 homeobox 1)
- RFLNB (refilin B)
- SLC6A14 (solute carrier family 6 member 14)

Gene set: Meconium
